Orofacial Cleft
Homo sapiens, Harmonizome dataset DisGeNET Gene-Disease Associations

Link: https://www.disgenet.org/browser/0/1/0/C1833538
Set type: disease
Association: gene-disease associations curated from genetic association studies
Measurement: genetic association by data aggregation from genome-wide association and other genetic association studies

Genes (35):
IRF6 BCL3 UBR1 SUMO1 ARHGAP29 GREM1 BRCA2 ABCA4 EYA1 TRAF6 NAT1 PRL PVR BRCA1 CDH1 DLX4 VAX1 BDNF JAG2 NAT2 NECTIN1 NECTIN2 MTHFR MYH9 MSX1
CBS EDN1 FOXE1 EDNRB TP63 TFAP2A TGFA GRHL3 BMP4 PNRC1
